Phenotype: decreased size of the anterior neural fold
Species: Xenopus laevis
Database: Xenbase phenotype annotations
Description: An abnormal reduction in the size of the anterior neural fold.
Identifier: XPO:0128414
Synonyms: abnormally small anterior neural fold

Genes whose perturbation gives this phenotype (2):
- mtss1.2.L (metastasis suppressor 1, gene 2 L homeolog): morpholino injection PMID:21471152
- mtss1.2.S (metastasis suppressor 1, gene 2 S homeolog): morpholino injection PMID:21471152
